family
Homo sapiens, Harmonizome dataset GeneRIF Biological Term Annotations

Set type: biological term
Association: gene-biological term associations from literature-supported statements describing functions of genes
Measurement: association by literature curation

Genes (2644):
A2M A2ML1 AAAS AAGAB AARS1 ABCA1 ABCA12 ABCA3 ABCA4 ABCB1 ABCB11 ABCB6 ABCB7 ABCC1 ABCC11 ABCC6 ABCC8 ABCD1 ABCF3 ABHD12 ABHD5 ABHD6 ABI1 ABL1 ACAP1
ACAP2 ACD ACE ACKR1 ACMSD ACO1 ACP5 ACSL6 ACSM1 ACSS2 ACTA1 ACTG1 ACTG2 ACTN1 ACTN3 ACTRT1 ACTRT2 ACVRL1 ADA ADA2 ADAM10 ADAM12 ADAM15 ADAM17 ADAM9
ADAMTS13 ADAMTS16 ADAMTS17 ADAMTS18 ADAMTS4 ADAMTS5 ADAMTSL4 ADAR ADGB ADGRE3 ADGRE4P ADGRG6 ADGRV1 ADH1B ADIPOQ ADIPOR1 ADIPOR2 ADM2 ADPGK ADRA2A ADRB2 ADRB3 ADSL AEN AFF1
AFF4 AFG3L2 AFM AFP AGL AGO1 AGO2 AGO4 AGR2 AGR3 AGT AGTR1 AHR AICDA AIMP1 AIP AIRE AJUBA AKAP13 AKR1B10 AKR1C1 AKR1C3 AKR1C4 AKR1D1 AKR7A2
AKT1 AKT2 ALAS2 ALB ALDH1A1 ALDH1A3 ALDH2 ALDH3A2 ALG1 ALKBH2 ALMS1 ALOX5 ALOX5AP ALPL ALS2 AMELX AMER2 AMOT AMOTL2 AMZ1 AMZ2 ANGPTL3 ANGPTL8 ANK1 ANK2
ANKH ANKS1A ANKS6 ANLN ANO1 ANO10 ANO2 ANO3 ANO5 ANOS1 ANPEP ANXA1 AP1S2 AP4E1 APBA1 APBA2 APBA3 APBB1 APC APCDD1 APCS APLP1 APMAP APOA1 APOB
APOBEC1 APOBEC2 APOBEC3A APOBEC3B APOBEC3C APOBEC3G APOBEC4 APOE APOH APP AQP1 AQP2 AQP5 AR AREG ARF1 ARF6 ARG1 ARHGAP1 ARHGAP22 ARHGAP24 ARHGAP32 ARHGAP4 ARHGDIB ARHGEF10
ARHGEF7 ARID3C ARIH1 ARL6IP5 ARMS2 ARPC4 ARSI ARSJ ARSK ARX ASH2L ASPA ASPM ASPRV1 ATAD2 ATAT1 ATF2 ATF3 ATF7IP ATF7IP2 ATG12 ATG3 ATG4A ATG4B ATG4D
ATL1 ATL2 ATL3 ATM ATP13A2 ATP1A2 ATP1B2 ATP2A2 ATP2B3 ATP2C1 ATP5IF1 ATP5PF ATP7A ATP7B ATRX ATXN1 ATXN2 ATXN3 ATXN7 ATXN8OS AURKA AURKB AVP AVPR2 AXIN2
AXL AZF1 B4GALT1 B4GALT5 BAD BAIAP2 BAK1 BAP1 BARD1 BATF BAX BBC3 BBS1 BBS10 BBS2 BBS4 BBS7 BCAP31 BCAR1 BCL11A BCL2 BCL2A1 BCL2L1 BCL2L10 BCL2L11
BCL2L12 BCL2L13 BCL2L2 BCL3 BCL6 BCO2 BCOR BCR BDNF BECN1 BEST1 BFSP1 BGLAP BHLHE40 BHLHE41 BID BIN1 BIN2 BIRC2 BIRC3 BIRC5 BIRC7 BLM BMF BMP2
BMP4 BMP7 BMPR1A BMPR2 BNIP1 BNIP3 BOK BPIFA1 BPIFB1 BPIFB2 BPIFB6 BRAF BRAP BRCA1 BRCA2 BRCC3 BRD2 BRD3 BRD4 BRD8 BRIP1 BRMS1 BRWD3 BSCL2 BST1
BTG1 BTG2 BTK BTLA C1QTNF1 C1QTNF5 C1QTNF8 C1QTNF9B C2 C3 C5 C5AR1 C8A C9orf72 CA14 CA2 CA4 CA8 CAB39 CABP7 CACNA1A CACNA1F CACNA1S CADM1 CALCA
CALCR CALCRL CALD1 CALN1 CALR CAMP CAMSAP1 CAMSAP2 CANT1 CAPN3 CARD11 CARD14 CARD8 CARM1 CASK CASP1 CASP3 CASP8 CASP9 CASQ2 CASR CASS4 CAV1 CAV3 CAVIN1
CAVIN2 CAVIN3 CBFA2T2 CBFA2T3 CBX1 CBX5 CC2D2A CCDC134 CCDC50 CCDC6 CCDC88A CCDC88B CCL11 CCL18 CCL19 CCL27 CCL3 CCL7 CCM2 CCN2 CCNC CCND1 CCND2 CCNL2 CCNO
CCNQ CCR5 CCR7 CD109 CD1C CD200R1 CD27 CD274 CD28 CD2AP CD34 CD36 CD40 CD44 CD47 CD59 CD63 CD80 CD81 CD82 CD84 CDAN1 CDC42 CDC42EP2 CDC42SE2
CDC45 CDC5L CDC73 CDCP1 CDH1 CDH12 CDH2 CDH23 CDH3 CDHR1 CDK1 CDK4 CDK8 CDKL3 CDKN1A CDKN1B CDKN1C CDKN2A CDKN2A-AS1 CDKN2B-AS1 CDKN2C CDSN CDX2 CEACAM1 CEACAM3
CEACAM6 CEBPA CEBPB CEBPE CELF6 CEMIP2 CENPW CEP135 CETP CFAP53 CFC1 CFH CFHR5 CFL1 CFP CFTR CGA CGAS CHD5 CHEK1 CHEK2 CHGB CHM CHMP2B CHMP3
CHODL CHRNA1 CHRNA4 CHRNA7 CHRNB1 CHRNB2 CHRND CHST10 CHST3 CHST6 CHST8 CHSY1 CHUK CIB1 CIDEC CKS1B CLCN1 CLCN5 CLDN16 CLDN5 CLEC10A CLEC1B CLEC4C CLEC4G CLEC7A
CLIC4 CLMP CLN3 CLN5 CLN6 CLN8 CLNS1A CLSPN CLU CLVS1 CLVS2 CMTM1 CMTM2 CMTM3 CMTM4 CMTM5 CMTM6 CMTM7 CMTM8 CMTX3 CNBP CNGA1 CNGA3 CNIH1 CNTN2
CNTNAP2 COCH COL10A1 COL17A1 COL18A1 COL1A1 COL1A2 COL23A1 COL2A1 COL4A1 COL4A3 COL4A4 COL4A5 COL6A2 COL6A4P1 COL6A4P2 COL6A5 COL6A6 COL7A1 COL8A2 COL9A2 COLQ COMMD1 COMMD6 COMP
CORO1C CPAMD8 CPAP CR1 CR2 CRB1 CRCP CREB1 CREB3L1 CREB3L2 CREBBP CREM CRH CRHR1 CRIPTO CRK CRKL CRMP1 CRP CRX CRYAA CRYAB CRYBA1 CRYBB1 CRYBB2
CRYGB CRYGC CRYGD CRYGS CSAG2 CSF1 CSF2RB CSF3R CSH1 CSK CSNK2A1 CSRP3 CTAG1B CTF1 CTLA4 CTNNA1 CTNNA3 CTNNB1 CTNS CTSC CTSK CTTN CX3CR1 CXADR CXCL1
CXCL12 CXCL16 CXCL3 CXCL8 CXCR3 CXCR4 CXCR6 CYB561 CYB561D2 CYB5R3 CYBB CYGB CYLD CYP11A1 CYP11B1 CYP11B2 CYP17A1 CYP19A1 CYP1A1 CYP1A2 CYP1B1 CYP21A2 CYP24A1 CYP26A1 CYP27A1
CYP27B1 CYP2C8 CYP2D6 CYP2J2 CYP3A5 CYP4V2 CYP7B1 CYTIP DAAM2 DAOA DAPP1 DAXX DCAF17 DCC DCK DCLRE1C DCN DCP2 DCPS DCT DCTN1 DDHD2 DDIT3 DDT DDX59
DEFA1 DEGS1 DEPDC1 DES DFFA DFNA53 DFNB45 DGAT1 DGKE DHDDS DHDH DHRS1 DHRS2 DHRS3 DHRS9 DHRSX DHX35 DIAPH3 DICER1 DIO2 DISC1 DKC1 DKK1 DKK2 DLC1
DLG5 DLGAP4 DLX5 DMD DMP1 DMPK DNAAF5 DNAH5 DNAJA1 DNAJA2 DNAJB1 DNAJB4 DNAJB6 DNAJC10 DNM1L DNM2 DNMT3A DNMT3B DNMT3L DOCK1 DOCK4 DOCK6 DOK1 DPEP3 DPP4
DPPA2 DPPA4 DPY30 DPYSL5 DRAM1 DRD1 DRD2 DRD3 DRD4 DSCR8 DSG4 DSP DSPP DTX1 DTX2 DTX3 DTX3L DUOX2 DUSP10 DUX4L1 DYSF DYT7 E2F1 E2F2 E2F3
E2F4 E2F6 E2F7 E2F8 ECM1 EDA EDAR EDN1 EDN3 EDNRB EEF1AKMT3 EFEMP1 EFHC1 EGF EGFR EGLN1 EGLN3 EGR2 EHF EIF4A1 EIF4E EIF4G1 ELAC2 ELANE ELK1
ELMO1 ELOVL4 EMD EME1 ENAH ENAM ENG ENPP7 EOGT EPB41 EPCAM EPHA2 EPHA7 EPHB2 EPHB4 ERBB2 ERBB3 ERBB4 ERCC2 ERCC4 EREG ERF ERG ERLIN1 ERLIN2
ERMAP ERO1A ERP29 ERP44 ESCO2 ESPN ESR1 ESRP1 ESRRB ETAA1 ETFBKMT ETS1 ETS2 ETV1 ETV4 EVC EVC2 EVI5 EVL EWSR1 EXPH5 EXT1 EXT2 EYA1 EYA4
EYS EZH2 EZR F10 F11 F12 F13A1 F13B F2 F2R F2RL1 F5 F8 F9 FA2H FABP1 FABP12 FABP2 FABP4 FABP7 FAHD2A FAIM2 FAM120A FAM161A FAM20A
FANCG FAS FASLG FASN FAT4 FBLN1 FBN1 FBXL21P FBXO6 FBXW10 FBXW7 FCAR FCGR2C FCGR3B FCRL1 FCRL4 FCRL5 FDX1 FDXR FECH FERMT1 FERMT2 FERMT3 FGB FGD4
FGF10 FGF13 FGF14 FGF2 FGF23 FGF3 FGF4 FGFR2 FGFR3 FGG FH FHIT FHL1 FHL2 FHL3 FIP1L1 FKBP1B FKBP3 FKBP5 FKBPL FKRP FLCN FLG FLI1 FLNC
FLOT1 FLOT2 FLT1 FLT3 FLT4 FMN2 FMNL3 FMO3 FMR1 FN1 FNBP1 FOS FOXC1 FOXC2 FOXL2 FOXO1 FOXO3 FOXO4 FOXO6 FOXP1 FOXP2 FOXP3 FOXP4 FPR1 FPR2
FPR3 FRA11A FRAS1 FRK FRMD7 FRS3 FRZB FSHR FTL FTSJ1 FUBP1 FURIN FUS FUT2 FYB1 FYN FZD3 FZD4 FZD6 G6PC3 G6PD GAA GABARAP GABARAPL1 GABARAPL2
GABRA1 GABRB3 GABRG2 GADD45A GALNS GALNT1 GALNT14 GALNT3 GALNTL6 GALT GAN GARS1 GATA1 GATA3 GATA4 GATA5 GATA6 GBA1 GBA2 GBE1 GBP1 GC GCC2 GCH1 GCK
GCLM GCNT2 GDAP1 GDF2 GDNF GFAP GFER GFRA1 GGCX GGT1 GH1 GHITM GHR GHRH GHRHR GHRL GHSR GIMAP1 GIPC3 GIT2 GJA1 GJA3 GJA8 GJB1 GJB2
GJB3 GJB6 GJC2 GJD2 GLA GLI2 GLI3 GLMN GLP1R GLRA1 GLRB GLRX2 GLTP GLUD1 GMCL1 GMFG GNA11 GNA12 GNA13 GNAQ GNAS GNAT2 GNPTAB GNPTG GOT1
GP1BA GP1BB GP2 GP6 GP9 GPATCH8 GPER1 GPHN GPIHBP1 GPM6B GPN1 GPN3 GPR143 GPR61 GPRC6A GPRIN3 GPSM2 GPT GPX1 GPX4 GRB2 GRIA3 GRIK1 GRIK2 GRIK3
GRIN2C GRINA GRK1 GRK2 GRN GSC GSDMA GSDMB GSDMC GSDMD GSDME GSK3B GSN GSTA1 GSTA2 GSTA3 GSTA4 GSTK1 GSTM1 GSTM3 GSTO2 GSTP1 GSTT1 GTF2B GTF2IRD1
GUCA1A GUCY2C GUCY2D GXYLT1 GXYLT2 GYPA H19 HACD2 HAMP HAPLN2 HAPLN4 HAVCR1 HAVCR2 HAX1 HBA1 HBA2 HBB HBD HBEGF HBG1 HBG2 HBM HCFC1 HCK HCN4
HDAC1 HDAC8 HDGF HDLC3 HDLCQ2 HERC4 HERC6 HES5 HES6 HES7 HESX1 HEYL HFE HGD HGF HGS HIBCH HIF1A HIF1AN HINFP HIPK2 HJV HK1 HLA-A HLA-B
HLA-C HLA-DOB HLA-DPB1 HLA-DQB1 HLA-DRB1 HLA-DRB3 HLA-DRB5 HLA-E HLTF HMBS HMGB1 HMGB2 HMGB3 HNF1A HNF1B HNF4A HNRNPA1 HNRNPK HNRNPU HOOK1 HOXA1 HOXA11 HOXA13 HOXA2 HOXA7
HOXA9 HOXB13 HOXC13 HOXD10 HOXD13 HP HPGD HPRT1 HPSE2 HPX HR HRAS HSD17B14 HSD3B1 HSD3B2 HSF4 HSP90AA1 HSPA1A HSPA1B HSPA1L HSPA4 HSPA6 HSPA8 HSPB1 HSPB8
HSPD1 HTR2A HTR3A HTR4 HTR5A HTRA1 HTRA2 HTRA4 HTT HUWE1 HVCN1 HYCC1 ICAM1 ICAM4 ICOS ID1 ID2 ID3 ID4 IDDM17 IDS IFITM1 IFITM2 IFITM3 IFITM5
IFNA2 IFNG IFNGR1 IFNL1 IFNL2 IFNL3 IFRD1 IFRD2 IFT122 IGF1 IGF1R IGF2 IGF2BP2 IGFALS IGFBP1 IGFBP3 IGFBP6 IGFL1 IGFLR1 IHH IKBKB IKBKG IKZF1 IKZF2 IL10
IL11 IL17A IL18 IL18R1 IL18RAP IL19 IL1A IL1B IL1RAPL1 IL1RN IL2 IL20 IL23A IL24 IL2RA IL2RB IL2RG IL33 IL33R IL36G IL6 IL6ST IL9 ILDR1 IMPDH1
IMPG2 INF2 ING3 ING4 INHBA INS INSR INSRR INVS IP6K1 IQSEC2 IRAK4 IRF1 IRF4 IRF6 ISCU ISL1 IST1 ITCH ITGA2B ITGA6 ITGB1 ITGB2 ITGB3 ITGB4
ITIH1 ITK ITPR1 ITSN2 IVD JAG1 JAK1 JAK2 JAK3 JMJD1C JPH3 JUN JUP KAT2A KCNA1 KCNA4 KCNA5 KCNC3 KCND2 KCND3 KCNE1 KCNH2 KCNIP3 KCNJ1 KCNJ11
KCNK18 KCNN3 KCNQ1 KCNQ2 KCNQ4 KCNRG KCNV2 KCTD1 KCTD21 KCTD6 KCTD7 KDELR1 KDM2A KDM3A KDM5C KDR KEL KERA KHDRBS1 KHSRP KIAA0040 KIF11 KIF1A KIF1B KIF21A
KIF2C KIF4A KIF5A KIF5C KIFBP KISS1 KIT KLF15 KLF17 KLF5 KLF6 KLK3 KLK4 KLK6 KLRA1P KLRC1 KLRD1 KLRK1 KMT2A KRAS KRIT1 KRT1 KRT12 KRT14 KRT16
KRT17 KRT2 KRT4 KRT5 KRT71 KRT86 KRT9 KRTAP17-1 KSR2 L3HYPDH LAMA3 LAMA5 LAMB2 LAMP2 LAPTM4B LARGE1 LARP1B LATS1 LATS2 LCA5 LCE6A LCK LCT LCTL LDLR
LDLRAP1 LEF1 LEMD3 LEP LGALS13 LGALS3 LGALS8 LGALSL LGI1 LHCGR LHFPL1 LHFPL2 LHFPL3 LHFPL4 LHFPL5 LHFPL6 LHX4 LIF LIG4 LILRB2 LIM2 LIN28A LIN28B LIPC LIPE
LIPG LIPH LIPI LIPN LMAN1 LMBR1 LMNA LMNB1 LMOD1 LMTK2 LMX1B LOC284685 LORICRIN LOX LOXL1 LOXL2 LPA LPAR4 LPAR6 LRAT LRBA LRFN5 LRP1 LRP2 LRP5
LRP6 LRP8 LRRC8A LRRK2 LRSAM1 LRTOMT LSM14A LSM4 LTA LTBP2 LTBP3 LTF LY9 LY96 LYN LYST MAF MAF1 MAG MAGEA12 MAGED1 MAGT1 MAK MAML2 MAML3
MAOA MAP1S MAP2 MAP2K1 MAP3K3 MAP3K5 MAP3K7 MAP3K8 MAP4K2 MAP4K4 MAPK1 MAPK14 MAPK15 MAPK3 MAPK8 MAPK8IP1 MAPK9 MAPT MARCHF7 MARK1 MARVELD2 MARVELD3 MASTL MATN3 MAU2
MBD1 MBNL1 MBNL3 MBOAT7 MBTPS2 MC1R MC2R MC3R MCCC1 MCF2 MCFD2 MCL1 MCM9 MCOLN1 MDK MDM2 MECP2 MED12 MEF2C MEFV MEGF8 MEIS1 MEIS2 MEIS3 MEN1
MEOX1 MEP1A MERTK MET METAP1D METTL13 MFN2 MFRP MFSD8 MGLL MIA2 MICA MICB MIF MIP MIR100 MIR106A MIR106B MIR10A MIR125A MIR125B1 MIR130A MIR135A1 MIR145 MIR15A
MIR16-1 MIR16-2 MIR17 MIR17HG MIR181A1 MIR181B1 MIR182 MIR200A MIR200B MIR200C MIR205 MIR21 MIR212 MIR221 MIR222 MIR23B MIR29A MIR29B1 MIR29C MIR301A MIR302A MIR302B MIR302C MIR30A MIR335
MIR338 MIR34A MIR373 MIR429 MIR466 MIR520C MIR541 MIR548C MIR9-1 MIR99A MIR99B MIRLET7A1 MIRLET7G MISO1 MITF MKKS MLC1 MLH1 MLLT3 MMACHC MMP1 MMP12 MMP14 MMP15 MMP2
MMP20 MMP3 MMP7 MMP8 MMP9 MNX1 MOCS1 MOCS2 MON1B MPDU1 MPZ MRAP MRAP2 MRC1 MRC2 MRE11 MRFAP1 MRPL3 MRX82 MSH2 MSH6 MSN MSR1 MST1R MSX1
MSX2 MT-ATP6 MT-CO3 MT-ND1 MT-ND4 MT-ND6 MT-TG MT-TK MT-TS1 MTERF2 MTHFR MTM1 MTMR1 MTMR2 MTMR3 MTMR4 MTOR MTTP MTUS1 MUC1 MUC6 MUS81 MUSK MUTYH MVK
MX1 MXI1 MYBPC3 MYC MYCN MYF5 MYF6 MYH1 MYH11 MYH3 MYH7 MYH8 MYH9 MYO15A MYO1A MYO6 MYO7A MYO9B MYOC MYOD1 MYOT MYOZ3 MZF1 NAA10 NAGS
NAP1L1 NAP1L2 NAP1L4 NASP NAT2 NBEA NBEAP1 NBN NCAM1 NCF1 NCOA3 NCOR1 NCOR2 NCR1 NCR3 NDFIP1 NDFIP2 NDN NDP NDRG4 NDUFAF4 NDUFS4 NEDD4 NEDD9 NEFL
NEK8 NEUROD1 NEWENTRY NF1 NFATC1 NFATC2 NFE2L2 NFIA NFIX NFKB1 NFKBIA NFKBIB NGF NGFR NHEJ1 NHERF1 NHERF4 NHLRC1 NHS NIN NIPA1 NKX2-1 NKX2-5 NLRC4 NLRP3
NLRP6 NLRP7 NLRX1 NME1 NME2 NOD1 NOD2 NODAL NOG NOP56 NOS3 NOTCH1 NOTCH2 NOTCH3 NOTCH4 NOX1 NOXA1 NOXO1 NPBWR1 NPBWR2 NPHP3 NPHP4 NPHS1 NPHS2 NPM1
NPPA NPR1 NPR3 NPY NPY1R NQO1 NR0B1 NR0B2 NR1D1 NR1I2 NR3C1 NR3C2 NR4A1 NR4A2 NR4A3 NR5A1 NR5A2 NRBP1 NRDC NRG1 NRL NRP1 NRTN NRXN1 NSD1
NSD3 NSDHL NSUN2 NTF3 NTF4 NTM NTRK1 NTRK3 NUAK1 NUDT1 NUDT16 NXN OAS1 OAS3 OAZ1 OCA2 OCLN OCRL ODAPH OFD1 OPA1 OPRPN OPTN ORMDL1 OSM
OSMR OTOF OTSC3 OTSC4 OTSC5 OTSC7 OTX2 OXSR1 OXT P2RX4 P2RX7 P2RY12 P2RY14 P3H1 PA2G4 PABPN1 PAH PAK1 PALB2 PARD6B PARN PARP1 PARP12 PARP14 PAX2
PAX3 PAX4 PAX6 PAX8 PAX9 PBX3 PCDH11Y PCDH19 PCNA PCSK6 PCSK7 PCSK9 PDCD10 PDCD4 PDCD6IP PDE4D PDE6B PDGFB PDGFC PDGFRA PDIA2 PDIA3 PDPK1 PDS5B PEA15
PEBP1 PEX1 PEX6 PF4 PGAM5 PGF PGLYRP1 PGLYRP2 PGR PHACTR3 PHB1 PHF6 PHF8 PHLDA2 PHOX2B PI4K2B PICALM PIK3CA PIK3CG PIKFYVE PIM1 PIM2 PINK1 PIP4K2A PIR
PITX2 PITX3 PIWIL1 PIWIL4 PJA1 PJVK PKD1 PKD2 PKHD1 PKLR PKP2 PLA1A PLA2G2A PLA2G4A PLA2G6 PLAGL2 PLAT PLAUR PLCE1 PLCG1 PLD1 PLEKHG2 PLEKHG5 PLEKHM1 PLIN5
PLN PLP1 PLSCR1 PLXNB1 PLXNB2 PMAIP1 PML PMP22 PMS2 PNKD PNN PODXL POLG POLQ POMC PON1 PON2 PON3 POPDC1 POSTN POTEE POTEF POU1F1 POU2F1 POU2F2
POU4F2 POU4F3 POU5F1 PPARG PPARGC1A PPFIBP1 PPIA PPIL3 PPM1D PPM1E PPM1F PPM1K PPOX PPP1R12A PPP1R3A PPP2CA PPP2R2A PPP6C PPRC1 PRAME PRC1 PRDM1 PRDX1 PRDX2 PRDX4
PRDX6 PREX2 PRG4 PRIMPOL PRKAG2 PRKAR1A PRKCA PRKCD PRKCG PRKCH PRKCZ PRKN PRL PRLR PRMT1 PRNP PROC PRODH PRODH2 PROK1 PROM1 PROM2 PROS1 PRPF19 PRPF31
PRPF4 PRPH PRPH2 PRPS1 PRRT2 PRSS1 PRSS56 PSAP PSD4 PSEN1 PSEN2 PSIP1 PSMD14 PSPN PTCH1 PTCH2 PTCRA PTEN PTGER4 PTGES2 PTGS2 PTH PTH1R PTK2 PTK6
PTN PTPA PTPN11 PTPN2 PTPN22 PTPN5 PTPN6 PTPN7 PTPRA PTPRC PTPRD PTPRN PTPRR PTTG1 PXN PYCR1 PYGM RAB27A RAB27B RAB5A RAB7A RAB8A RABEP1 RABGEF1 RAC1
RAC2 RACGAP1 RAD9A RAF1 RAI1 RALBP1 RANBP2 RAP1A RAP1GDS1 RAP2C RAPGEF1 RAPGEF6 RAPSN RARS2 RASA1 RASGRF1 RASGRF2 RASSF1 RASSF2 RASSF5 RASSF6 RASSF7 RB1 RBBP8 RBFOX1
RBL1 RBL2 RBM10 RBM20 RBM38 RCC2 RDH5 RDH8 RDX RECQL5 REEP1 REG1A REL RELA RELB RELL1 RELL2 RET REV1 RFX1 RFX2 RFX3 RGL2 RGMA RGS6
RHAG RHBDF2 RHBG RHCG RHO RHOA RHOB RHOBTB3 RHOC RHOG RHOJ RHOQ RIC8B RIGI RIMKLB RIN2 RIPK1 RLN2 RMRP RNASEK RNASEL RNF2 RNF213 ROBO1 ROBO3
ROBO4 ROR2 RORA ROS1 RP1 RP1L1 RPGR RPGRIP1 RPL21 RPS6KA3 RS1 RSKR RSPH9 RSPO2 RSPO3 RSPO4 RTCB RTEL1 RTL10 RTN4 RUBCN RUNX1 RUNX1T1 RUNX2 RUNX3
RUVBL2 RXFP1 RXRA RXRB RYBP RYR1 RYR2 S100A11 S100A4 S100A6 S1PR1 S1PR2 S1PR3 SAA1 SACK1H SACS SAG SALL1 SALL4 SAMD9 SAR1A SAR1B SATB1 SATB2 SBF1
SBK2 SCA20 SCARB1 SCN10A SCN1A SCN2A SCN4A SCN5A SCN9A SCNN1B SCNN1G SCRIB SCT SCTR SDC3 SDHAF2 SDHB SDHD SEC23B SELE SELENOH SELPLG SEMA3F SEMA4D SEMA6C
SEMA6D SENP6 SENP7 SEPTIN11 SEPTIN5 SEPTIN8 SEPTIN9 SERPINA7 SERPINB13 SERPINB2 SERPINB5 SERPINC1 SERPING1 SERPINI1 SESN1 SESN2 SETDB1 SETX SFRP1 SFRP4 SFTPA2 SFTPC SGCA SGCE SGK1
SGK2 SGK3 SGPP2 SH2D1A SH2D1B SH3BP2 SH3GL1 SH3KBP1 SHANK1 SHBG SHC3 SHC4 SHH SHOX SIAH1 SIGLEC7 SIGMAR1 SIN3B SINHCAF SIRPG SIRT1 SIX1 SIX3 SIX5 SKI
SKIC2 SLAMF1 SLC10A7 SLC11A2 SLC12A3 SLC14A1 SLC15A1 SLC16A2 SLC19A1 SLC19A3 SLC1A1 SLC20A1 SLC20A2 SLC22A12 SLC22A25 SLC22A5 SLC22A9 SLC23A1 SLC23A2 SLC25A15 SLC25A17 SLC25A4 SLC26A1 SLC26A2 SLC26A3
SLC26A4 SLC26A6 SLC26A7 SLC28A3 SLC2A1 SLC2A11 SLC2A4 SLC2A8 SLC2A9 SLC30A10 SLC30A4 SLC30A8 SLC34A2 SLC34A3 SLC36A4 SLC39A4 SLC39A6 SLC3A1 SLC40A1 SLC41A1 SLC43A1 SLC46A1 SLC4A1 SLC4A11 SLC4A4
SLC4A5 SLC52A3 SLC5A1 SLC5A3 SLC5A5 SLC5A8 SLC66A1 SLC6A3 SLC6A4 SLC7A9 SLC9A2 SLC9A3 SLC9A6 SLC9A8 SLC9A9 SLCO1A2 SLIT2 SLIT3 SLITRK1 SMAD1 SMAD2 SMAD3 SMAD4 SMAD5 SMAD6
SMAD7 SMARCA1 SMARCA5 SMARCAL1 SMARCB1 SMC1A SMCHD1 SMG1 SMOC1 SMPX SMR3A SMS SMURF1 SMURF2 SNAI1 SNAP25 SNCA SNCB SNCG SNORD115-1 SNRNP200 SNRNP70 SNW1 SNX17 SOCS3
SOD1 SOD2 SOD3 SORCS1 SORD SOS1 SOX10 SOX2 SOX9 SP1 SP3 SP5 SPACA4 SPANXA1 SPANXB1 SPART SPAST SPATA16 SPATA7 SPEF1 SPG11 SPG34 SPG7 SPHK1 SPI1
SPIB SPINK1 SPINK5 SPINK7 SPINK9 SPOCK2 SPOP SPP1 SPPL3 SPRED1 SPRED3 SPRY2 SPTAN1 SPTB SPTBN2 SQSTM1 SRC SRD5A2 SRD5A3 SREBF1 SRGAP1 SRGAP3 SRY SSBP2 SSC4D
SSTR3 STAR STARD13 STAT1 STAT3 STAT4 STAT5B STAU1 STH STIL STIM1 STK11 STK24 STK25 STKLD1 STMN1 STMN2 STMN3 STOM STOML1 STOML2 STRA6 STX16 SUB1 SULT1B1
SULT1C2 SULT1E1 SUMF1 SUMO1 SUMO2 SUMO3 SURF1 SURF4 SYK SYNE1 SYNGR1 SYNJ1 SYT14 TAAR1 TAAR2 TAAR3P TAAR4P TAAR5 TAAR6 TAAR7P TAAR8 TAAR9 TAB2 TAF4B TAFAZZIN
TAP1 TARBP2 TARDBP TBC1D14 TBC1D22A TBC1D24 TBC1D4 TBC1D9 TBP TBX2 TBX21 TBX3 TBX5 TBX6 TCEAL2 TCEAL3 TCEAL8 TCF3 TCF7 TCF7L2 TCL1A TCN2 TDG TDO2 TEAD4
TEC TECTA TERT TES TET1 TET2 TET3 TF TFAM TFAP2A TFAP2B TFCP2 TFCP2L1 TFF1 TFF2 TFF3 TFG TFRC TG TGFA TGFB1 TGFB2 TGFBI TGFBR1 TGFBR2
TGM1 TGM2 TGM5 TGM6 TH THAP1 THPO THRB THSD7B TIGIT TIMP3 TIPARP TJP1 TLR1 TLR2 TLR3 TLR4 TLR5 TLR6 TMBIM1 TMBIM4 TMBIM6 TMC1 TMC6 TMC8
TMED10 TMEM114 TMEM126A TMEM235 TMEM237 TMPRSS2 TMPRSS6 TNC TNF TNFRSF10A TNFRSF11A TNFRSF12A TNFRSF13B TNFRSF13C TNFRSF14 TNFRSF17 TNFRSF1A TNFRSF9 TNFSF10 TNFSF13B TNFSF14 TNFSF9 TNK2 TNNC1 TNNI2
TNNI3 TNNT2 TNNT3 TNS3 TNS4 TOB1 TOB2 TOMM40 TOPORS TOR1A TP53 TP53BP2 TP53INP1 TP63 TP73 TPCN1 TPD52 TPD52L1 TPD52L2 TPH1 TPH2 TPM3 TPMT TPO TPP1
TPP2 TPRN TPST2 TRA2A TRA2B TRABD2B TRAF4 TRAF6 TRAPPC2 TRB TREM1 TREM2 TREML1 TREX1 TRIM21 TRIM28 TRIM5 TRIM63 TRIP10 TRIP6 TRPC1 TRPC3 TRPC6 TRPS1 TRPV1
TRPV3 TRPV4 TRUB1 TSC1 TSC2 TSEN54 TSHR TSPAN12 TSPO2 TSPY1 TSSK1A TSSK2 TSSK3 TTLL2 TTLL3 TTLL4 TTN TTR TUBB TULP1 TUSC3 TWF1 TWIST1 TWNK TXN
TXNDC5 TYK2 TYR TYRO3 TYRP1 U2AF2 UBASH3A UBE2D1 UBE2L3 UBIAD1 UBQLN4 UBXN1 UCHL1 UCP1 UGCG UGT1A1 UGT1A10 UGT1A6 UGT1A7 UGT2B17 ULBP1 ULK3 ULK4 UMOD UNC5B
URM1 UROS USH2A USP17L2 USP19 UTRN VAMP7 VAPB VCAN VCP VCX VCY VDAC1 VDR VEGFA VEGFB VEGFC VGLL3 VGLL4 VHL VIPR1 VMA21 VPS13A VPS35 VSX1
VWA2 VWF WAS WASF2 WASF3 WASHC5 WASL WDR17 WDR35 WDR36 WDR5 WDR62 WDR72 WEE1 WFS1 WHRN WIF1 WNK1 WNK3 WNK4 WNT10A WNT10B WNT4 WRN WT1
WTIP WWOX WWP1 XAGE1B XIAP XK XPC XPO6 XRCC3 XRCC5 XYLT1 YAF2 YAP1 YES1 YPEL3 YPEL5 YTHDF2 YTHDF3 YWHAB YWHAE YWHAG YWHAQ ZAP70 ZBTB24 ZBTB34
ZBTB7A ZC3H14 ZC3HAV1 ZEB1 ZEB2 ZFP36 ZIC2 ZMAT3 ZMYND15 ZNF148 ZNF224 ZNF322 ZNF408 ZNF418 ZNF436 ZNF449 ZNHIT2 ZP1 ZRANB3
